Organism: Homo sapiens
Source: DSigDB
Evidence: approved drug, PubChem bioassay activity

Targets (4):
- AHR (aryl hydrocarbon receptor): AhR Potency (uM) 0.0266032 uM; Potency 0.0298 uM
- XDH (xanthine dehydrogenase): IC50 0.00126 uM
- ATAD5 (ATPase family AAA domain containing 5): Potency 0.1496 uM; ATAD5 Potency (uM) 0.167855 uM
- AR (androgen receptor): Potency 1.1883 uM

Compound: Febuxostat
